# periprocedural

Organism: Homo sapiens
Source: Harmonizome dataset GeneRIF Biological Term Annotations
Set type: biological term
Association: gene-biological term associations from literature-supported statements describing functions of genes
Measurement: association by literature curation

Genes (9):
- CRP (C-reactive protein)
- CYP2C19 (cytochrome P450 family 2 subfamily C member 19)
- F3 (coagulation factor III, tissue factor)
- IL6 (interleukin 6)
- ITGB3 (integrin subunit beta 3)
- MTHFR (methylenetetrahydrofolate reductase)
- OLR1 (oxidized low density lipoprotein receptor 1)
- SELE (selectin E)
- SELP (selectin P)
